# TG(20:2n6/18:3(9Z,12Z,15Z)/20:4(8Z,11Z,14Z,17Z))

Organism: Homo sapiens
Source: Harmonizome dataset HMDB Metabolites of Enzymes
Set type: metabolite
Association: protein-metabolite associations by manual literature curation
Measurement: association by literature curation

Genes (34):
APOA1, APOA4, APOA5, APOB, APOC3, APOE, CD36, CEL, CES1, CETP, CPT1A, CPT1B, CPT2, DGAT1, DGAT2, LIPA, LIPC, LIPE, LIPF, LIPG, LPL, MGLL, MOGAT1, MOGAT2, MOGAT3,
MTTP, P4HB, PLB1, PNLIP, PNLIPRP1, PNLIPRP2, PNPLA3, PNPLA4, SLC27A1

Link: http://www.hmdb.ca/metabolites/HMDB53571
